Mesoderm, Organoids
Homo sapiens, singleCellBase

Subtypes: The developing paraxialmesoderm and somite; The developing ventral somite and sclerotome
Papers: Self-Organizing 3D Human Trunk Neuromuscular Organoids
Tissue: Organoids

Markers, PMID 31956040 (2):
FOXC1 SIX1

Markers, PMID 31956040 (3):
SOX9, TGFBI, TWIST1

Markers, PMID 31956040 (2):
FOXC1, SIX1

Markers, PMID 31956040 (3):
- TWIST1 (twist family bHLH transcription factor 1)
- SOX9 (SRY-box transcription factor 9)
- TGFBI (transforming growth factor beta induced)
